Organism: Homo sapiens
Source: ChEA3 tissue library, adipose
Content: genes co-expressed with the factor in samples of this tissue

Co-expressed genes (300):
DIAPH2 CAPS2 THSD7A BAZ2B AFF1 DMD USF3 WNK1 PCM1 CFLAR MYCBP2 KANSL1L UTRN SCAPER ZNF280D ZNF704 INO80D KALRN NSD3 PHF3 ZC3H6 GOLGB1 SMARCA2 MPV17L CRYBG3
KMT2C B4GALNT2 NCOA1 MDM4 BCL2 PREX2 LYST SYNE2 ASH1L CCSER1 MRTFB PLEKHM3 EBF1 ATF7IP KMT2A FGF13 PPP1R12B ITSN2 BLTP1 NIPBL NFAT5 ZNF471 LPP THSD7B UBN2
ITSN1 FOXN3 MAML2 SMAD2 GOLGA4 CLASP2 EPC1 ANKRD36B CEP112 ZNF292 NRIP1 WHAMMP3 SHPRH NFIB ZNF493 AGO3 BRAF NFIA TACC1 FIGN GALR1 HERC1 GAB1 RBMS3 CCDC30
BMPR2 BRD10 CFAP69 KAT6B AKAP9 XRN1 ZSCAN30 FRYL ZBTB37 ABCC9 ZNF429 EFHC1 EYS ELK4 SEC24B SCAND2P KIF16B PCDHB13 ZNF264 APBB2 DIP2C-AS1 RP11-274B21.1 RBM28 TAF8 ZNF347
CTD-2554C21.2 PTPN3 AR DICER1 NPIPB4 SECISBP2 PRDM2 SIK2 PHC3 ZNF431 NHSL2 MCM9 SBF2 EPB41L4A SASH1 MLLT10 DDHD1 ZNF208 CCDC171 ERVW-1 SMG1 MAGI2 SP1 SHROOM4 CDC42BPA
POU2F1 FGD4 CHD9 SPEN CARINH SLFN12L ALMS1 TAF1 ZFPM2 TFDP2 PLEKHA5 DDI2 ADRB2 CWF19L2 PHLDB2 ADCY2 NFX1 CEP126 ZNF7 KDM3B RP11-15J10.8 STARD9 RDH16 ZNF611 SIN3A
IGFL4 BDP1 PPP1R9A GATAD2B TJP1 NRDE2 HECTD4 ATP9A KMT2E MED13L POTEC TUT4 ZNF141 COBLL1 TTC34 BOD1L1 PARD3B SPEF2 ELMO1 ADRA1A BICRAL GOLGA8R MAGI1 ARHGAP21 HELZ
ANO2 BPTF ALPK1 ZEB2 PER3 HIPK3 SSBP2 MBD5 RALGAPA2 DRC8 ARID4A FAM184A FBXO25 FBXL20 HYCC2 AKAP11 AKR1B15 ESR2 KANSL1 GARNL3 MOB3B SESTD1 NBPF19 BX004987.1 CH17-472G23.4
ARID1B KDM7A SYNE3 PBRM1 CHD6 FAM13A MKLN1 KCNV1 NHS ZNF621 FMO5 RNF180 NUP214 BRWD3 C2CD2 CNOT4 EIF4EBP2 ERICH1 ZNF780A DMAC2L ATF7 INSR DNM3 MAST4 RUNX1T1
SPDYE16 MSH3 CYB5R4 CCDC91 INO80C ZNF708 EP300 ADAM32 WDFY2 TRMT10B GHR CSPG4P12 RP11-124L9.2 ACSM2A DDX3P1 RSF1 EXOC6B ZFP14 YLPM1 FBXO15 ARHGEF6 GIGYF2 SCAI CYP46A1 RMND5A
PLXNA4 TCEANC2 QSER1 DYNC2I1 NOTCH2NLA SCAF11 AMN1 ZNF236 SYNRG GPR155 ZNF366 VPS13D RP11-386I23.1 DUSP16 TPH2 FAM47E ZNF675 BCAS3 PLCB1 FRMD4A EP400P1 ANKRD12 CACHD1 ZNF791 RABGAP1L
ZNF814 USP31 RP11-646I6.3 PPM1L FAM117B ZNF91 ELF2 LRIG2 RLIMP1 OPRM1 MYORG MPPED2 SH3D19 KCNB1 N4BP2L2 STARD13 TIGD1 CLASP1 ANKRD20A19P C4BPB L3MBTL1 NOPCHAP1 ODF2L AK9 SEMA6A

Transcription factor: SOX5 (SRY-box transcription factor 5)
